# type 1 diabetes mellitus 7

Organism: Homo sapiens
Source: Rat Genome Database disease ontology annotations
Evidence codes: ISS sequence or structural similarity

A type 1 diabetes mellitus that has material basis in mutation of the locus at chromosome 2q31.

Genes annotated directly (1):
- NEUROD1 (neuronal differentiation 1): ISS from MouseDO

Identifier: DOID:0110746
Synonyms: IDDM7; insulin-dependent diabetes mellitus 7; T1D7
Parent terms: is a type 1 diabetes mellitus
